Streptomyces sp. K30: curated Gene Ontology annotations
Source: UniProt-GOA
Evidence codes: EXP inferred from experiment; IDA direct assay

heme binding (molecular function, GO:0020037)
- lcp (Rubber oxygenase): enables, IDA PMID:25819959

oxidoreductase activity, acting on single donors with incorporation of molecular oxygen (molecular function, GO:0016701)
- lcp: enables, IDA PMID:25819959

isoprenoid catabolic process (biological process, GO:0008300)
- lcp: involved in, IDA PMID:25819959

extracellular region (cellular component, GO:0005576)
- lcp: located in, EXP PMID:18606806
